Organism: Homo sapiens
Source: Harmonizome dataset Reactome Pathways
Set type: pathway
Association: protein-pathway associations from curated pathways
Measurement: association by literature curation

Genes (16):
PRKAR2B, PRKAR2A, ADCY3, PRKACA, ADCY4, ADCY6, PRKACB, ADCY5, PRKAR1B, ADCY1, ADCY7, ADCY8, PRKACG, ADCY2, PRKAR1A, ADCY9

Set: PKA activation
Link: http://www.reactome.org/PathwayBrowser/#/R-HSA-163615
